Organism: Caenorhabditis elegans
Source: WormEnrichr library Gene Interaction Hubs BioGRID 2018
Set type: interaction partners of the named gene

Genes (32):
- apr-1
- asd-2 (K Homology domain-containing protein;RNA-binding protein asd-2)
- C50D2.1 (Ntox44 domain-containing protein;Peptidase S1 domain-containing protein)
- ceh-18 (Homeobox protein ceh-18;POU domain protein)
- dpy-10 (Cuticle collagen dpy-10)
- dpy-3 (Nematode cuticle collagen N-terminal domain-containing protein)
- elpc-1 (Elongator complex protein 1)
- exos-3 (Exosome complex component RRP40)
- gfm-1 (Elongation factor G, mitochondrial)
- iars-2 (isoleucine--tRNA ligase)
- lias-1 (Lipoyl synthase, mitochondrial)
- lin-17 (Frizzled-4)
- lin-44 (Abnormal cell lineage protein 44)
- mom-2 (Protein mom-2)
- mom-5 (Protein mom-5)
- mrpl-23 (Large ribosomal subunit protein uL23m)
- mrpl-24 (Large ribosomal subunit protein uL24m)
- mrpl-54 (Large ribosomal subunit protein mL54)
- mrps-11 (Ribosomal protein S11)
- mrps-17 (Small ribosomal subunit protein uS17m)
- mrps-18C (Large ribosomal subunit protein uL3m)
- mrps-2 (Small ribosomal subunit protein uS2m)
- ndua-2 (NADH dehydrogenase)
- ndub-7 (NADH dehydrogenase)
- nhr-25 (Nuclear hormone receptor family member nhr-25)
- osr-1 (TPR_REGION domain-containing protein)
- pop-1 (Protein pop-1)
- spe-5 (V-type proton ATPase subunit B 2)
- sys-1 (Beta-catenin homolog sys-1)
- tsfm-1 (Elongation factor Ts, mitochondrial)
- unc-15 (Paramyosin)
- vig-1 (Hyaluronan/mRNA-binding protein domain-containing protein)

Gene set: lit-1
